Intervertebral disc disease
Homo sapiens, Enrichr library Rare Diseases AutoRIF Gene Lists

Set type: genes associated with a disease
Resource: https://amp.pharm.mssm.edu/geneshot/

Genes (148):
ACAN, ACD, ADAMTS4, ADAMTS5, AHR, ANG, ANGPT1, ASPN, ATF4, ATG12, ATG5, ATM, BAD, BAX, BCR, BPI, BROX, C2, C3, C5, C6, C7, CASP3, CASP9, CCK,
CCL19, CCL2, CCL3, CD2, CD24, CDA, CHPF, CHST3, CILP, CNP, COL11A1, COL11A2, COL18A1, COL1A1, COL2A1, COL9A1, COL9A2, COL9A3, CRP, CTNNB1, CXCL2, DAP, DBH, DLD, DTNB,
EGF, FAS, FAU, FGF2, FGF4, FH, FMOD, FPR1, FSTL1, GAL, GAN, GDF5, GFAP, GNS, GSDMC, HIF1A, HMOX1, HPRT1, ICAM1, IDE, IDS, IFNG, IL10, IL17C, IL1A,
IL1B, IL1RN, IL2, IL4, IL4R, IL6, INHA, IRAK2, IVD, KIN, KIT, KY, LARS1, LBP, LSR, LSS, MAL, MAP2K3, MAP2K6, MAPK14, MAZ, MIP, MMP1, MMP11, MMP13,
MMP2, MMP3, MMP9, MSC, MSN, NAPB, NMI, NOS2, NOS3, NPY, NSF, POMC, PTGS2, RELA, REN, RHO, RHOA, RHOBTB2, RHOH, RHOQ, ROCK1, SHOX, SIRT1, SMAD2, SMAD3,
SOD1, SPARC, SRI, STAT3, TEK, TF, TG, TGFB1, TGFB3, THBS2, TIMP1, TIMP2, TIMP3, TLE5, TNF, TNFAIP6, TNFSF10, TRPM2, TTL, USP36, VDR, VEGFA, WNT1
